Organism: Homo sapiens
Source: Harmonizome dataset DrugBank Drug Targets
Set type: drug
Association: protein-drug associations by manual literature curation
Measurement: association by literature curation

Genes (14):
CYP11A1, CYP1A1, CYP2D6, CYP1A2, CYP2C19, CYP3A4, ABCG2, ABCC3, CYP2C8, ABCB1, ATP4A, CYP1B1, CYP2C9, CYP2C18

Gene set: Omeprazole
A racemate comprising equimolar amounts of (R)- and (S)-omeprazole. (Chemical Entities of Biological Interest Ontology, CHEBI_7772)
Link: http://www.drugbank.ca/drugs/DB00338
